Organism: Mus musculus
Source: MSigDB 2026.2.Mm, GO biological process

Members (78):
- Prg3 (proteoglycan 3)
- Tlr3 (toll-like receptor 3)
- Fcna (ficolin A)
- F2r (coagulation factor II thrombin receptor)
- Chi3l1 (chitinase 3 like 1)
- Adipoq (adiponectin, C1Q and collagen domain containing)
- Wnt5a (WNT family member 5A)
- F3 (coagulation factor III, tissue factor)
- Duox1 (dual oxidase 1)
- Clec7a (C-type lectin domain family 7, member a)
- Park7 (Parkinson disease (autosomal recessive, early onset) 7)
- Tlr5 (toll-like receptor 5)
- Tlr4 (toll-like receptor 4)
- Cd244a (CD244 molecule A)
- Lep (leptin)
- Il18 (interleukin 18)
- Defa40 (defensin, alpha, 40)
- Ffar2 (free fatty acid receptor 2)
- Bcl10 (B cell leukemia/lymphoma 10)
- Rab1a (RAB1A, member RAS oncogene family)
- Tnf (tumor necrosis factor)
- Defa24 (defensin, alpha, 24)
- Afap1l2 (actin filament associated protein 1-like 2)
- Ptger4 (prostaglandin E receptor 4 (subtype EP4))
- Hspa1a (heat shock protein family A (Hsp70) member 1A)
- Lamtor5 (late endosomal/lysosomal adaptor, MAPK and MTOR activator 5)
- Fcnb (ficolin B)
- Defa3 (defensin, alpha, 3)
- Defa23 (defensin, alpha, 23)
- Defa27 (defensin, alpha, 27)
- Prkd2 (protein kinase D2)
- Il1b (interleukin 1 beta)
- Camp (cathelicidin antimicrobial peptide)
- Fadd (Fas associated via death domain)
- Apoa2 (apolipoprotein A-II)
- Cd14 (CD14 antigen)
- Defa5 (defensin, alpha, 5)
- Defa34 (defensin, alpha, 34)
- Defa31 (defensin, alpha, 31)
- Il17d (interleukin 17D)
- Defa26 (defensin, alpha, 26)
- Zfp580 (zinc finger protein 580)
- Tlr8 (toll-like receptor 8)
- Serpine1 (serine (or cysteine) peptidase inhibitor, clade E, member 1)
- Tlr9 (toll-like receptor 9)
- Cd2 (CD2 antigen)
- Nos2 (nitric oxide synthase 2, inducible)
- Tlr2 (toll-like receptor 2)
- Tirap (toll-interleukin 1 receptor (TIR) domain-containing adaptor protein)
- Defa2 (defensin, alpha, 2)
- Lbp (lipopolysaccharide binding protein)
- Gdf2 (growth differentiation factor 2)
- Ripk1 (receptor (TNFRSF)-interacting serine-threonine kinase 1)
- Cd74 (CD74 antigen (invariant polypeptide of major histocompatibility complex, class II antigen-associated))
- Stat3 (signal transducer and activator of transcription 3)
- Nod2 (nucleotide-binding oligomerization domain containing 2)
- Tlr7 (toll-like receptor 7)
- Myd88 (myeloid differentiation primary response gene 88)
- Elane (elastase, neutrophil expressed)
- Ddit3 (DNA-damage inducible transcript 3)
- Defa25 (defensin, alpha, 25)
- Hspa1b (heat shock protein family A (Hsp70) member 1B)
- Il6 (interleukin 6)
- Mavs (mitochondrial antiviral signaling protein)
- Defa28 (defensin, alpha, 28)
- Defa17 (defensin, alpha, 17)
- Nlrp10 (NLR family, pyrin domain containing 10)
- F2rl1 (F2R like trypsin receptor 1)
- Defa30 (defensin, alpha, 30)
- Tlr1 (toll-like receptor 1)
- Calca (calcitonin/calcitonin-related polypeptide, alpha)
- Rela (Rela proto-oncogene, NFKB subunit)
- Hyal2 (hyaluronoglucosaminidase 2)
- Pycard (PYD and CARD domain containing)
- Hmgb1 (high mobility group box 1)
- Syk (spleen tyrosine kinase)
- Nod1 (nucleotide-binding oligomerization domain containing 1)
- Rigi (RNA sensor RIG-I)

Gene set: GOBP_POSITIVE_REGULATION_OF_INTERLEUKIN_8_PRODUCTION
positive regulation of interleukin-8 production
Exact source: GO:0032757
